# one-carbon metabolic process (GO:0006730)

Organism: Homo sapiens
Source: miEAA, GO Annotations indirect mature

microRNAs (190):
hsa-miR-6499-3p hsa-miR-548ad-5p hsa-miR-548w hsa-miR-616-3p hsa-miR-548q hsa-miR-1827 hsa-miR-7703 hsa-miR-373-5p hsa-miR-548o-5p hsa-miR-548c-5p hsa-miR-649 hsa-miR-587 hsa-miR-4452 hsa-miR-3670 hsa-miR-4684-5p hsa-miR-183-3p hsa-miR-6086 hsa-miR-106b-5p hsa-miR-6771-3p hsa-miR-548am-5p hsa-miR-3976 hsa-miR-513a-5p hsa-miR-4282 hsa-miR-193b-3p hsa-miR-6516-5p
hsa-miR-877-5p hsa-miR-215-3p hsa-miR-21-5p hsa-miR-6807-5p hsa-miR-6840-3p hsa-miR-27a-3p hsa-miR-1-3p hsa-miR-548as-5p hsa-miR-2681-5p hsa-miR-4793-3p hsa-miR-4486 hsa-miR-1292-3p hsa-miR-548ag hsa-miR-548h-5p hsa-miR-1245b-3p hsa-miR-4428 hsa-miR-548au-5p hsa-miR-203a-5p hsa-miR-559 hsa-miR-3140-5p hsa-miR-548ap-5p hsa-miR-28-3p hsa-miR-6508-3p hsa-miR-3171 hsa-miR-26b-5p
hsa-miR-26a-5p hsa-miR-6512-3p hsa-miR-92a-3p hsa-miR-548b-5p hsa-miR-324-5p hsa-miR-4252 hsa-miR-4487 hsa-miR-558 hsa-miR-744-5p hsa-miR-378a-5p hsa-miR-423-3p hsa-miR-4278 hsa-miR-139-3p hsa-miR-1285-3p hsa-miR-548f-5p hsa-miR-4296 hsa-miR-186-5p hsa-miR-6805-5p hsa-miR-1200 hsa-miR-30e-5p hsa-miR-4999-3p hsa-miR-924 hsa-miR-34b-3p hsa-miR-216a-3p hsa-miR-548ab
hsa-miR-4649-5p hsa-miR-548c-3p hsa-miR-661 hsa-miR-16-5p hsa-miR-548i hsa-miR-372-5p hsa-miR-6780b-5p hsa-miR-4495 hsa-miR-455-3p hsa-miR-5192 hsa-miR-563 hsa-miR-574-5p hsa-miR-937-5p hsa-miR-30c-5p hsa-miR-4726-3p hsa-miR-377-5p hsa-miR-6720-5p hsa-miR-30d-5p hsa-miR-4714-3p hsa-miR-6860 hsa-miR-31-5p hsa-miR-30a-5p hsa-miR-6732-5p hsa-miR-508-5p hsa-miR-4726-5p
hsa-miR-7155-3p hsa-miR-371b-5p hsa-miR-615-3p hsa-miR-766-3p hsa-miR-6729-5p hsa-miR-19a-3p hsa-miR-940 hsa-miR-3713 hsa-miR-548ae-5p hsa-miR-3681-3p hsa-miR-506-5p hsa-miR-371a-5p hsa-miR-17-3p hsa-miR-27b-3p hsa-miR-548bb-5p hsa-miR-501-5p hsa-miR-627-5p hsa-miR-19b-3p hsa-miR-548j-5p hsa-miR-4680-3p hsa-miR-650 hsa-miR-548a-5p hsa-miR-616-5p hsa-miR-8081 hsa-let-7a-5p
hsa-miR-335-5p hsa-miR-4716-3p hsa-miR-548d-5p hsa-miR-548x-5p hsa-miR-134-3p hsa-miR-3160-3p hsa-miR-548ar-5p hsa-miR-128-3p hsa-miR-4695-5p hsa-miR-22-3p hsa-miR-6760-3p hsa-miR-942-3p hsa-miR-4640-5p hsa-miR-548ak hsa-miR-9-5p hsa-miR-5196-5p hsa-miR-6500-3p hsa-miR-4768-3p hsa-miR-6867-5p hsa-miR-5189-5p hsa-miR-1910-3p hsa-miR-4271 hsa-miR-4747-5p hsa-miR-4802-3p hsa-miR-939-3p
hsa-miR-625-5p hsa-miR-340-3p hsa-miR-548aw hsa-miR-3614-5p hsa-miR-1468-3p hsa-miR-2861 hsa-miR-4265 hsa-miR-4725-3p hsa-miR-548aj-5p hsa-miR-4455 hsa-miR-548aq-5p hsa-miR-4533 hsa-miR-378g hsa-miR-124-3p hsa-miR-548g-5p hsa-miR-150-3p hsa-miR-2467-3p hsa-miR-6511a-5p hsa-miR-380-5p hsa-miR-4322 hsa-miR-548y hsa-miR-3612 hsa-miR-421 hsa-miR-29b-2-5p hsa-miR-197-3p
hsa-miR-30b-5p hsa-miR-3136-3p hsa-miR-612 hsa-miR-767-5p hsa-miR-7114-5p hsa-miR-92b-3p hsa-miR-3187-5p hsa-miR-665 hsa-miR-3613-3p hsa-miR-6794-5p hsa-miR-6827-3p hsa-miR-548ay-5p hsa-miR-5683 hsa-miR-181c-3p hsa-miR-4257
